Disease: Isolated nail clubbing
Species: Homo sapiens
Database: Orphanet rare diseases and associated genes
Description: Isolated congenital digital clubbing is a rare genodermatosis disorder characterized by enlargement of the terminal segments of fingers and toes with thickened nails without any other abnormality.
Identifier: ORPHA:217059
Parent terms: is a Isolated nail anomaly

Associated genes (1):
- HPGD (15-hydroxyprostaglandin dehydrogenase): disease-causing germline mutation(s), PMID:18805827
